# MRS1065

Organism: Homo sapiens
Source: Probes & Drugs

Targets (4):
- ADORA1 (adenosine A1 receptor): antagonist; biochemical pActivity 4.49
- ADORA3 (adenosine A3 receptor): cellular pActivity 5.08
- ADORA2A (adenosine A2a receptor): biochemical pActivity 4.94
- ADORA2B (adenosine A2b receptor): biochemical pActivity 4.94
